Organism: Homo sapiens
Source: Harmonizome dataset GeneRIF Biological Term Annotations
Set type: biological term
Association: gene-biological term associations from literature-supported statements describing functions of genes
Measurement: association by literature curation

Genes (99):
ABCB1, ABCG2, ABL1, ABL2, ADH1B, ADORA2B, ADRA2B, ADRB1, ADRB2, ADRB3, APOB, ARG1, ARG2, BRCA1, C5, C5AR2, CA1, CAT, CAV3, CDKN1A, CEACAM1, CMA1, COG4, COL1A1, COL9A2,
CPD, CRP, CRYAA, CRYAB, CRYGD, CYBB, E2F1, EGFR, EP300, ETV6, F2, F5, F7, F8, FGA, FGF10, FGFR3, FGFR4, G6PD, GNAS, GP9, GPX1, H3C14, H4C16, HLA-B,
HLA-DRB1, HNF1A, HSD17B2, IL23R, INS, ITGB1, KCNQ3, KLK6, LEPR, LTF, MCHR1, MCHR2, MT-TR, MTHFR, NFKB2, NME1, NOS2, PADI4, PLN, PON1, PPIA, PRKN, PSMA7, PYY, RASA1,
RHAG, RPS2, SCN4A, SEC24C, SEC24D, SERPINC1, SLC4A1, SOD2, SOD3, SRSF2, SSTR2, SUOX, THBS1, THRB, TLR2, TNF, TNFRSF10A, TP53, TPP1, TYMS, VWF, WASL, WRN, XRCC1

Gene list: arg
